Organism: Homo sapiens
Source: Harmonizome

CPSF4, PABPN1 (Inhibition of Host mRNA Processing and RNA Silencing)
SPAM1 (Interaction With Cumulus Cells)
PPIA (Uncoating of the HIV Virion)
CALR, CANX (Assembly of Viral Components at the Budding Site)
CCNB2, CDC25A, CDC25B, CDC25C, CDK1 (Cyclin B2 mediated events)
ABCC8, ABCC9, KCNJ11, KCNJ8 (ATP sensitive Potassium channels)
ADAR, ADARB1 (mRNA Editing: A to I Conversion)
CPSF4, EIF2AK2, PABPN1, SLC25A6, TGFB1 (Host Interactions with Influenza Factors)
IP6K1, IP6K2, IPMK, IPPK (Synthesis of IPs in the nucleus)
NOTCH1, NOTCH2, NOTCH3, NOTCH4, POFUT1, POGLUT1 (Pre-NOTCH Processing in the Endoplasmic Reticulum)
COMT, MAOA, SLC6A3 (Dopamine clearance from the synaptic cleft)
AANAT, ASMT, DDC, TPH1, TPH2 (Serotonin and melatonin biosynthesis)
A1CF, APOBEC1 (mRNA Editing: C to U Conversion)
BANF1, HMGA1, PSIP1 (Integration of viral DNA into host genomic DNA)
PTDSS1, PTDSS2 (Synthesis of PS)
POLH (Translesion synthesis by Pol eta)
REV1 (Translesion synthesis by HREV1)
FFAR1, FFAR2, FFAR3, FFAR4, GPR31 (Free fatty acid receptors)
CDKN1A, TP53 (Transcriptional activation of p53 responsive genes)
MTERF1 (Mitochondrial transcription termination; The process in which the synthesis of an RNA molecule using a mitochondrial DNA template is completed. (Gene Ontology, GO_0006393))
ALOX12, ALOX5, ALOX5AP, HPGD, LTC4S, PTGR1 (Synthesis of Lipoxins (LX))
GMPPA, GMPPB, MPI, PMM1, PMM2 (Synthesis of GDP-mannose)
ADRA2A, ADRA2B, ADRA2C (Adrenaline signalling through Alpha-2 adrenergic receptor)
PPIA (Reverse Transcription of HIV RNA)
PPIA (Plus-strand DNA synthesis)
GAD1, GAD2 (GABA synthesis)
KCNJ1, KCNJ10, KCNJ16 (Potassium transport channels)
GALE, GALK1, GALT, PGM1, PGM2 (Galactose catabolism; The chemical reactions and pathways resulting in the breakdown of galactose, the aldohexose galacto-hexose. (Gene Ontology, GO_0019388))
RPA1, RPA2, RPA3 (Processing of DNA double-strand break ends)
GPHN, MOCOS, MOCS1, MOCS2, MOCS3, NFS1 (Molybdenum cofactor biosynthesis)

Collection: Reactome Pathways 2014
